Set: ATF3 (part 2 of 3)
Species: Homo sapiens
Database: Harmonizome dataset ENCODE Transcription Factor Targets
Description: activating transcription factor 3. This gene encodes a member of the mammalian activation transcription factor/cAMP responsive element-binding (CREB) protein family of transcription factors. This gene is induced by a variety of signals, including many of those encountered by cancer cells, and is involved in the complex process of cellular stress response. Multiple transcript variants encoding different isoforms have been found for this gene. It is possible that alternative splicing of this gene may be physiologically important in the regulation of target genes. [provided by RefSeq, Apr 2011] (NCBI Entrez Gene Database, 467)
Link: http://www.ncbi.nlm.nih.gov/gene/467
Set type: transcription factor
Association: target gene-transcription factor associations by binding of transcription factor near transcription start site of gene
Measurement: transcription factor DNA-binding by ChIP-seq

Genes, continued:
DNPH1, GSTO2, PLAU, ZFP91, TBC1D25, AK8, TSLIG3C, INTU, AMIGO1, SNORD61, ISY1, SNAR-C3, TBC1D15, NCR3LG1, BUD23, TTC3, POLA2, MMUT, UNK, TM4SF4, CRISPLD1, CDK11B, SMC5, SCARNA27, ARMCX6,
SULT2B1, GAS5, NSUN6, RPA3, CPPED1, OPA3, TRIM58, HSPB1, RBM3, PDXK, PRMT2, MXI1, ANAPC13, CHST11, GSTP1, SORT1, ARMC6, CNDP2, FLJ36000, RHPN1-AS1, PTPRM, B3GNT2, NEUROD1, NRP1, BCOR,
ZNRF1, MORF4L1, ARID4A, PRKAA1, TIMM8B, AFAP1-AS1, ARL2BP, RAD51C, CNP, RIOK1, KIF3B, LOC100630918, USP22, PIK3R4, BAZ2A, UBE2Q1, ARL13B, HELQ, IRF2, HADH, EPC2, ZNF747, LINC00862, PHPT1, MIR4733,
SWT1, MAU2, TMSB10, SRPRA, AARS1, MIR4519, AGO1, RPRD1A, FAM3C, BCAS2, EIF3A, TOB2, ZCCHC8, TIMM29, NELFB, ABHD17B, UPF2, SZRD1, KICS2, SUMF2, ERCC6L2, ZFP3, PITPNB, NFIA, WHRN,
ADARB2-AS1, MAGI2, YPEL1, MAP2, MRPS16, CREBRF, COCH, PPIB, FBXO45, HSF2BP, MNT, MET, CENPM, RAB28, VAPA, DHRS3, DERL2, MIR632, NEK10, SLC6A19, FKTN, NATD1, TSEN54, SNAI1, STIP1,
MIR4681, FBXL8, PIGZ, UTP14A, MKKS, COASY, NCOR1, SERPINF1, TDRKH, FBXO24, NDUFS1, ANO6, PPP1R3D, RBIS, SENP5, PLXNB1, MYO1D, NDUFA2, DHX36, GOLGA1, FAM161B, TOM1, BORCS5, ZNF317, NCBP1,
CPEB4, MTREX, RHOF, UBTD1, ACAP2, CCDC86, NDOR1, ANGEL1, BTRC, KCNK5, LRRC27, SF3A3, SCG3, PPP1R14B, UGT2B7, BET1, KIAA0753, HES1, UQCRQ, SACK1E, EZR, SLC2A4, S100A13, RAET1K, GALP,
PACSIN1, RPL13A, TM9SF1, FAM234A, TMED9, MAP3K8, MIR320A, GPR108, PRDM10-DT, FOXD3, ADRA2B, GNB4, SNX2, QTRT2, TNPO3, PRKACB, SIRT5, PGBD4, CBX3, SF3B1, ECD, FANCI, MIR21, SLC7A1, EXOSC4,
MROH6, TBX1, RNFT2, IPO9, KSR1, CTNS, FUBP1, LCORL, LAMTOR5, PRAME, TRAPPC6B, RFT1, DOK3, MIR4658, POLR2D, EXOC1, CEP76, ATP5MF-PTCD1, HOXB4, CCDC157, SOX9, C22orf39, SLC17A5, TRIR, DDB2,
SH3TC1, PPCS, SLMAP, EPB41L4A-AS1, LOC439994, PBX3, NGRN, CLASP2, AMZ2P1, CITED2, TMEM127, ACTR3, TMEM80, BCL7C, MAT2A, TBC1D12, SREBF1, ANKRD13A, ATF7, LSR, POLR3K, RAB11FIP5, ZNF37A, LMBR1, PDX1,
XPO5, TPRN, HDAC5, LYPLA2, FARS2, SNORD36A, MPND, LOC399715, COA1, SAMD8, ZSWIM7, RTBDN, GTF2H5, ILRUN, POLD1, HAP1, UTP11, PLAAT3, DUSP5, ATG2B, PINX1, EGR1, LOC440600, NBN, UACA,
GLT8D1, DEAF1, ERLIN1, H4C4, ZNF282, PEX10, NPFF, RAD1, ZCCHC9, PPP2CA, PRMT5, CTH, ATP5F1B, URB2, PPT1, SRSF11, KCNMB3, TOMM40L, ASB3, MYPOP, LTAP1, RGP1, VPS26B, MRPL9, ZNF780B,
MRM2, STAU1, GNB1L, RPL39L, USP6NL, LSM7, ATP6V1A, MED23, AUTS2, UBFD1, ABCA15P, HINT3, MZT2B, AFDN-DT, MIR4732, F2RL3, LOC100506713, CCDC43, PCIF1, KRABD3, OARD1, CBS, MED13L, MAGI2-AS3, ANAPC5,
SH3GL1, NEU1, IER3, MAP2K5, TMTC2, DMTF1, RRP8, ZNF263, PLPP1, SNHG9, MARCHF7, SLC1A4, CFAP298, GALNT4, TOMM40, CALCOCO1, ZNF169, ZP3, UBE2O, SYNM, TMEM222, PMPCB, VIPR1, RPL12, TNKS2,
CSNK2A1, TSPYL1, RND1, PCCB, WDR59, ELK4, LOC100379224, USO1, MIR10B, KLHL5, CAPN10, FGF11, RNF216, FCGRT, FBH1, IFI30, SMARCAD1, TEFM, BOLA3, LOC284648, CBLL1, USP39, SH3YL1, P3H4, ENKUR,
DYSF, CCPG1, LOC441242, NHLRC2, INTS6L, CCDC169, RAD54L2, TSR1, PALB2, KPNA1, AATF, RAD21L1, SPTLC2, GGT6, WSB2, SACK1G, POFUT1, CFDP1, MIR548H2, ZBTB24, MIR638, IL15RA, LOC100505622, ZNF485, LDHA,
HELZ2, NME1, RNASEK-C17orf49, PAFAH1B3, GOT1, NT5C, CDKL3, UNC50, SBDS, TMED2, NRDC, AFDN, ZNF830, STRN3, CFLAR-AS1, TPH2, PCSK4, VTI1A, LRTOMT, NR1H2, SARS2, NDUFA6, ZNF816, CLTCL1, ELMOD3,
RBM19, RPL21, CDC42SE1, DHX33, KPNA7, MIR3678, IQCH, B3GALT4, THUMPD2, EEF1A2, TMEM205, TPD52, MITF, TRIM37, CEP250, BTBD1, GDE1, HDAC7, NTMT1, POU2F1, RPL32, CXorf58, USP48, TCEAL8, POR,
VIM, TNFRSF14, EED, FSCN1, ZNF575, ZBED6, ERCC6, VMA21, ASB13, TENT2, ZNF577, ARF1, SLC16A13, FAM171A2, GLOD4, SNORD38B, DNAJA1, NABP1, CCDC144A, PXN, SNHG12, ADSS1, CPLX3, PSMA7, ENO1,
SLC38A1, RNU6ATAC, MNAT1, RBBP6, GAK, PKN2, COPRS, CRACR2A, MRPL3, SLC45A4, CLEC11A, ARHGEF3, PLEKHA8, PLAAT2, MICAL2, MAP2K1, TMED3, PKIB, UPP1, MIPEP, PEX3, QSOX1, FBLL1, KATNA1, RNF151,
RPL15, MIR3687-1, BNIP3L, NIF3L1, NOS3, TRAPPC14, TMEM134, LPIN1, POLR2F, NOP53, GRK4, OSBPL9, MON1A, ACOT7, CCDC9, ICAM5, HSDL1, PHC3, GALM, RNF187, CSNK1G2, CHFR, AP2A1, RHOC, ZNF225,
CA5BP1, TACO1, TRMT61A, SLC25A5-AS1, LSG1, ZNF114, TXN, ANO8, C18orf63, MIR4530, RAB5A, PPHLN1, PKNOX1, SNAR-D, CCDC191, GMDS, IL18BP, LINC01465, STN1, SNRNP70, ERP44, RDH14, RNF19B, ASCC3, USP49,
INF2, LOC643770, RSRP1, B3GNT1, TMEM86A, GTSE1-DT, EMC3, CRYBB2P1, MYO19, PRPF40A, STT3B, CLCN3, ATP6V0A1, CELF1, RPS23, SCT, PRSS50, HNRNPA0, SLIRP-OT1, UAP1L1, NRARP, METTL13, MTG2, CDCA5, KANSL3,
UBL3, DYNC2H1, MAGOH, PEAR1, NKIRAS2, TBL2, FLJ30679, MLPH, ARHGAP22, RHOBTB2, PNPT1, HNRNPA1, CCDC102B, USP42, WDR77, MUL1, ZNF581, EHMT1, AXDND1, NUFIP1, GLUL, ZKSCAN4, SMIM10, VAC14, SMARCC2,
ZNF674, ZDHHC7, STYXL1, NAPRT, LMX1B, ALX4, TMBIM4, LASP1, PABPN1, RCBTB1, GGA3, STRA13, ARL5B, NF2, MIR4637, JUN, CFAP418, PKMYT1, EFNA5, GRIK4, FADS3, TMPO, CDK5RAP2, MED11, PSENEN,
RHPN1, TIGD1, ERI1, MIR1204, H4C3, UBOX5, CHD8, DLG4, CSTA, CIB1, STK3, DCTN2, SF3B5, TMEM191A, RECQL5, CLPB, PCBP1-AS1, THEM6, HLF, HILPDA, FTL, HAS2, MIR451B, DYNC2I1, GARIN5A,
CALM3, ARRDC1, SART3, SWSAP1, ARHGEF17, OSBPL7, SACK1D, XRCC1, GCAT, RUFY2, TMEM256, ZNF644, RAB23, H4C5, DNAAF6, PMVK, JMJD8, RND3, MIEN1, THOC2, ADCY3, ARHGAP5, ANKFY1, SSNA1, ACSF2,
IGFBP4, SH3BP2, C12orf42, AKR1B15, WBP4, GLIPR1L2, PANX1, AKIRIN1, SNAR-A4, METAP2, CLCN4, SNORA14B, IGHMBP2, UBAP1, NACAD, ZBTB26, ALDH1A2, RRP12, NFIL3, CCDC148, B3GAT3, NMNAT1, C1QBP, RTRAF, STRADB,
DNAAF3, HIGD2A, TBP, RPL3, SLC39A6, TXNRD2, SDHAF2, LRR1, BBLN, TOP3B, FKBP14, ANKLE1, HIBADH, LOC100507217, TPM1, SNORD28, SLC7A6, QPCTL, TMEM208, BCKDHA, CPNE8, SRCIN1, SMIM29, LBH, ACSM4,
CTU1, TERF2IP, OAZ1, ARV1, G3BP1, MFAP3L, COX7A2, H2BC18, MRNIP, TMPPE, PHF1, TNFRSF10A-DT, RIDA, DFFB, IFT122, CSTF2T, HEMK1, UBN2, MADD, SLC35F6, RHOA, GUK1, VRK3, USP31, WDSUB1,
RIC1, ELAC1, PPP1R35, DNA2, TRIM41, CYRIB, EEF1AKMT1, GGN, MRPS33, NAT9, CBR4, CCND3, NUDT6, PVR, ZNF697, NIBAN1, APBB2, HDDC2, MIR92B, CFAP52, LOC100288181, RAB5C, RPLP2, SEMA3A, TRIT1,
YWHAZ, ARX, HJURP, BOLA3-DT, MKRN2, C11orf65, FYTTD1, YTHDC2, SEMA6B, CCDC71, RBM15, WASL, BCL2L13, UBR1, ZNF302, RHBDF1, SLC35D4, RAB3IP, SKIC8, TMEM273, SLC25A23, CIDECP1, LOC100507501, ADAM10, AP2A2,
ANKRD36B, NME3, ZEB1, CHM, BCL2L1, RPE, MED8, FKBP15, CENPH, CEBPE, CCDC87, KCNJ4, EFNA1, ELOF1, STPG1, EBP, MEX3B, LOC286059, RPS21, TMEM63B, PTPN2, TPGS2, UBE2M, NUP42, LOC728743,
PFKFB2, ARHGEF12, JKAMP, ORC6, NUP37, ARK2N, MDK, TTC8, ANKRD52, SASS6, ZNF507, VEZT, GLCE, NDUFV3, CRLF3, DNAI2, ATP7A, HCG11, KCNT2, FBXL6, RPS24, PLPP3, TLE3, ZNF808, STK17A,
ELF4, CCDC34, CLK1, MITD1, DENND6B, MTMR9LP, PPM1H, PRORSD1P, MRPS5, ZNF7, CFAP57, SNRPA, PCK2, PTDSS2, RABEPK, ZC3H10, MIR22, CMTR2, KDM6A, PCOTH, ILF3, TMTC3, MIR3124, PEMT, TMEM131L,
RUMY2, SRSF8, BLOC1S6, SNRNP200, GMPPA, MMP19, DGAT1, ZNF512B, METTL2B, ZBTB7B, AP1AR, RHOG, MIR30B, PPIG, PTGES3, IFT52, SLC9B1, PBDC1, IK, ZNF890P, ZNF814, CUL3, BZW2, CUEDC1, PKN1,
SLC6A6, NQO1, ARHGAP12, CUTA, EIF4A1, MKX, RDM1, DRC10, PTGS2, TMEM91, LOC100129361, MYL6, MAPK12, TAF6, SLC30A5, MSN, PHLDA2, AFF1, LNP1, BRD8, FANCC, RPL23, KCTD16, MIR3610, CENPF,
KLHL27, CCDC110, ZNF280D, SNORD81, ATL1, SECTM1, MICU1, SEMA4B, MPG, GRWD1, ANAPC7, USP21, MIR676, TSPOAP1, C1GALT1C1, TICRR, OR10A6, MGAT2, ANKRD12, POLR2J3, ANLN, GYPA, PELI3, NUMBL, RBM8A,
METTL26, ATP5ME, HAUS8, DDAH1, HPS1, ZNF394, SNORA52, KLHL12, ECH1, MRPL38, COX18, ACTR2, TEAD1, H2BC11, CALCOCO2, CLUH, SRCAP, IPO4, RSPH3, ELOB, MTCH1, ZMYM1, ADAT1, FOXJ3, COX14,
JOSD1, LLGL2, ZNF554, AIMP1, PKD2L2, HEATR5B, CTSL, GPBP1L1, SMARCE1, NBR1, STX12, C15orf61, ZNRD2, TWF1, ADI1, DUSP16, CRB3, BNIP3, BTBD7, MAD2L1, ZNF408, ARL3, RFXANK, ZCCHC14, TAF10,
RAB11A, SLC25A40, ZNF740, TBC1D32, CBX3P2, BLOC1S1-RDH5, PLAGL1, SPRYD4, ABCB8, LACTB2, C2orf42, MIR3651, UBE3D, CDK7, HEXB, MIR4741, SECISBP2, TOR1AIP2, EPHB3, ANP32A, ANAPC1, LMLN, SLC43A1, PEAK1, TULP3,
BCL9L, NUP205, FBXO17, DYNLT2, ZBTB48, CCDC12, ZFPM1, CD247, PEX26, AAMP, PHLDA1, ANKRD13D, ZBTB45, NKRF, TM2D3, TBCCD1, PIEZO1, UBE2D3, ZNF90, MIR1238, RPL30, KCTD7, EIF3G, IFT22, TBCK,
AFG2B, TRAF3IP2-AS1, PRKCE, ENTPD3-AS1, MSL1, TAF9, NKAPP1, GORASP2, GNL3, RELA, LYPLA1, DORIP1, CXCL12, NCKAP1, SMG5, PRPF31, MIR144, CENPN, FBXL9P, FBF1, NSL1, RASAL3, SPATA33, PAMR1, ASXL2,
DEF6, ZNF420, DNAJC11, LRIG3, MOB3B, C3AR1, NUDT5, FGL1, INHBE, TMC8, GOSR2, DYNLL1, GLB1, LOC648691, PHF6, WDR17, RAB29, VTA1, UBA3, VIPAS39, EXOSC8, PTPN13, ZC3H3, ARL8B, COA6,
CES2, SKA1, ZKSCAN2, PGCKA1, PRKD1, POU2F2, KCNH1, MLF2, TRPV3, KLHL21, N4BP3, UBQLN1, ATAD3B, BCL7B, MIR4648, GALC, LHPP, RBBP4, CDKAL1, SPECC1L, RHOT1, HSPD1, PHF19, ADAT3, MIR3189,
DBI, PHAX, MIR4665, ELOC, LAGE3, ZXDC, DNAJC2, ATRIP, RNF38, GTPBP4, TTC9C, CARM1, TREX1, IFT54, HDAC8, STC2, ZNF221, LSM5, FBXW4P1, RPL31, NCBP2, RAE1, C6orf52, PROSER1, SEC16A,
MTFR2, HEXIM2, PACRGL, SPTBN5, IPMK, EVI2B, PSMA2, GNA12, ABHD3, SCAP, PRXL2C, DNAAF9, GADD45A, MRPL49, MFNG, ANAPC10, GK, CBARP, TRMT2A, PAFAH2, UBE2J1, RAD51AP1, TBC1D17, SLC38A9, NUP93,
RNF25, ZNF576, HSPB9, LINC00229, LOC100128531, HSD17B4, SERP1, ANKRD40, POT1, ZNF331, TRIP6, MLH3, NDUFAF7, RNF114, CTF1, SRP19, CD83, MIR378D2, SEL1L3, MIR4645, NME1-NME2, SNORD15A, LOC100630923, IRAK1BP1, MPLKIP,
SLC16A1, NECTIN3, GGCX, CGB1, RMDN3, TARBP2, ZNF226, RTL10, RSBN1, CDK12, PUM3, JTB, ZNF503, ADNP2, SNX32, TREML2, SKA2, RFX5, KRT8, DBF4, MRPL33, SLC9A8, ANKRD50, NT5M, MED4,
ABHD17A, PPP1R37, TM9SF2, SEPTIN3, MARCHF4, WWOX, ALKBH5, ARPC5, CARF, LRRC24, ZDHHC4, UCK2, ZNF766, ZBTB14, LARS2, RAD51L3-RFFL, GPATCH4, ENTPD5, ITPR1, SNORA9, PABPC1, IGFBP6, LINC00313, FBXO30, SLC25A5,
CANX, GTF3C2, PUDP, RB1CC1, ERC2, DAW1, TRAPPC9, MATCAP2, TAF4B, FGFR1OP2, FOXL2NB, SLC2A11, CPSF1, NLN, SUB1, ZNF252P, HNRNPU, ATP6AP2, ZGPAT, ABHD11, TTC33, CUL9, FADS1, GGH, RPL27,
TIRAP, PDAP1, YBX3, SNAPIN, PCMT1, TATDN3, RNF138P1, ABITRAM, FMNL2, NMI, PPM1N, UBTF, TBC1D19, DTX4, SLC45A3, TEPSIN, CLASRP, RHOB, PRKDC, FOXO3, CDCA4, KIAA0232, PIH1D2, TFE3, RNF115,
SFRP4, MAP1LC3B, MRPS35, DARS2, CKS2, IRS1, PRMT9, LRRC34, PHOSPHO2, BRF1, GRK5, ERAL1, LOC100130093, RSRC2, RTN4RL1, PANK3, XXYLT1, SNORD60, ZNF707, EEF1E1-BLOC1S5, ZBTB40, ATAD2B, USP1, IDS, EIF3B,
H1-4, LOC100272217, MIR210HG, NUP50, COX6A1, MIR4471, SRSF7, CHIC1, CREM, LOC143666, TMEM168, SC5D, SLC7A6OS, IQCC, TLE6, BLCAP, SRF, PIGC, IFT56, PMS2P5, CHEK1, QTMAN, CCL27, QKI, ZNF391,
NPAS4, ID3, PRRG2, GEMIN8, EFR3A, DCTN5, RELL1, CTCF, ZNF335, SNX9, ZNF3, GGNBP2, ELAVL3, TCEAL1, ABCG2, SNORA61, LEMD2, CORO1C, THAP7, PANK1, MRPS31, PRSS42P, PDCD5, SPATS2, ETFDH,
SETD2, LOC554206, RAB7A, SLC2A4RG, BLTP3B, PIP4K2B, EFCAB11, APPL1, LOC728752, LOC344967, MLLT1, OXSM, CEP192, ATG14, MYH7B, GLI1, FUCA2, COG7, HIRA, ARHGEF1, RPS4X, SLC25A11, NCAPH, RPL36, ZNF526,
RAPGEF3, PRRC2C, NHLRC4, LOC100270746, TMED10, H2AC20, ZNF556, ZNF641, HPGD, SFTPA2, CALU, SSU72, SHOC2, MIR3913-2, PHF8, GOLGA4, MRPL55, KLF12, FBXL13, ATAD1, NKAPD1, CDC27, TMEM52, MORN5, CCDC174,
TMEM106B, PRR14, SPRED2, WDR82, CCDC88A, LRRC40, ZNF350, MCTS2, DPF2, C8orf74, DCUN1D3, HPD, RARG, NOP2, FRG1BP, MELTF, BKGD, LCA5L, TRMU, USP32, INTS7, ZNF540, DHRS4-AS1, TUBB1, LONP2,
CCDC163, FGFBP3, DRC2, ATP6V0E2, TMEM187, SUPT5H, RPL13, LOC400548, TSEN2, SNORA70, PREPL, POLDIP2, UBXN8, CAND1, MIR142, ACSL3, ALDH4A1, AMDHD2, ATP6AP1, NSUN4, MEF2A, NOTCH1, LOC642236, TIMM21, CASZ1,
APOM, MTHFD1, ASB16-AS1, H2BC12, MICALL2, DDA1, PPP6C, SLC25A42, CHMP5, HRH1, APMAP, SANBR, MIR942, PLEKHM3, EIF3I, LINC00467, RILP, SLC35B2, SEPTIN7P9, ARMC12, FZD8, ZNF417, SOHLH1, MIB2, SETD5,
ADISSP, LRP10, DMBX1, INO80, C19orf44, ESF1, TOMM7, ECPAS, ITSN2, SNCG, NAT14, BBS9, SLCO3A1, WDR19, IST1, SCN8A, IFNGR1, EMC9, SCRIB, ZNF8, INTS3, ALG13, WDR24, ZNF425, ZBBX,
GDPGP1, STK11IP, CAPN1, PLCG1, UBQLN4, DDX10, PPP1R7, ELAVL1, ANXA2R, PPP1R8, SLC25A22, HIVEP1, DEDD2, IRF9, ALKBH8, RBM7, CCDC97, H2AC25, MIR1908, PSCA, RNASEH2B, MRPL46, MEX3D, TMBIM6, PPARD,
ZNF663P, TXNL1, LOC643406, MIR4453, SLC38A7, MIR3175, DNASE1L1, RAB22A, TM4SF20, SAR1B, SLC15A4, SRM, AVL9, PGAP6, SLIRP, MRPS21, SERTAD1, UBE2V2, GFOD2, DYNC1LI2, PDSS2, PSMC3IP, HCFC1R1, DKK1, STX8,
MIR3913-1, CLDN12, SLX9, SDHAP1, ZMYND12, SP5, DCAF7, ACCS, CDC42EP4, XPNPEP3, AP3M1, CDC73, CTBP2, RNLS, RBX1, BEST1, GRB2, LRRC8A, PARD6A, NSFL1C, ARPC3, PIGU, CLIP1, ACTR1A, HDLBP,
ZBTB5, DDX42, NUP214, NECAP2, USP47, COQ8A, IMP3, COMT, SEC24D, OGT, KATNAL1, UGGT2, LNPEP, ZNF25, PREP, MGAT1, FBXO40, CCNL2, RAB4B, MFN2, CTNNA1, LOC100286922, RBM45, GOLGA3, SMURF2,
R3HCC1L, ORAI1, PSD, FBXO36, PAICS, LOC100131691, USP2, OXSR1, WRN, UBA52, ARID3A, UBALD2, SPHK2, ZNF248, ZFX, ZFPL1, TAX1BP3, MTX1, DUS1L, HMGCS1, RHOT2, GLUD1, DGKQ, IGSF9, NRSN2,
H2AZ2, COL7A1, IKBKG, LOC100131564, CAPN7, C2orf68, TMSB4X, BMP2K, NAA80, ZNF511, PIGT, ENC1, ZNF718, SRBD1, TAC1, ALCAM, PCNA, SHARPIN, MTMR4, KRR1, NBAS, TOMM20, ZNF816-ZNF321P, MEN1, ZNF800,
POLH, DOP1A, PKN3, NECAP1, C8orf58, XRRA1, PAGE4, SELENOW, ZNF175, SCYL2, NPHP1, THBD, PPARGC1B, UNKL, RBM25, ANP32E, SYCP2L, ABRAXAS2, PDLIM7, NUDCD1, ASPH, RNASEK, COMMD4, MSL3B, CRIM1,
USP5, MIR4757, TMEM130, ZNF639, TUBB4B, MIR3648-1, SOX12, SLC35H1, MIR4756, CYB5R5, PSMC1, TRADD, GMEB2, LEMD3, ZW10, LINC01011, BIRC5, TPM2, TBX6, NBPF1, C2orf69, EWSR1, ADCK5, PARP6, DCAF6,
IP6K1, AIDA, ZNF503-AS1, DPM2, SHLD1, TRIM34, ORAI2, PHOSPHO2-KLHL23, YIPF5, MOSPD2, SPI1, NAPG, RBM12B, SEC61B, VSTM2B, RINT1, CSTF3, H2AC8, SNORA24, TNFAIP3, SQSTM1, PASK, JDP2, SYPL2, ZIK1,
CENPT, BLVRB, CCDC121, NIBAN2, PPBPP2, GNAS-AS1, XPNPEP1, JMJD6, SNORD43, TASOR2, METTL23, LRBA, KNSTRN, LMF1, SMARCA2, H2AC15, TMEM248, IGBP1, GFM1, DCTN4, REEP6, SLC67A1-AS, MAP1B, PNPO, ROMO1,
ARRDC2, LGI4, MOB3C, ZNF250, ZFP36L1, STXBP4, NETO2, ANKRD24, SPSB3, TXLNGY, HINT2, MTERF4, ZNF324, LMBRD1, TUFT1, BORCS8, DMAC2, IGFBP3, RFX1, ALDH16A1, FBXO33, RAD51D, BFSP1, ARL6IP4, ANKRD13B,
MIR2861, IPCEF1, THG1L, ANGPTL8, SLC25A19, HES4, TRAM1, GFPT1, CTNNBL1, SPATA6, ZNF614, POLR2J4, CYP20A1, GTPBP10, PGRMC1, EN2, LRRK1, C11ORF48, ACTN4, ADAM9, MIR564, IRF1, EPHA4, RNF217, ANTKMT,
NOXA1, ACO2, PSMD10, AUH, MORN1, FAR1, SNORD34, APOE, MTBP, POLK, B4GALNT1, DBIL5P, SCPEP1, KCTD9, PPIA, SNORA60, CDC42EP1, SPATA4, LENG1, FAM86EP, TRUB2, TOMM70, DUSP28, MIR554, ATOH7,
SLC68A1, AGA, PHF10, PDCL3, KIF7, ZNF213, SBK3, ZNF207, DPEP3, STAM2, HNRNPM, CD55, ITGB8, SUPT3H, CCDC92, ATP8B3, SNORA6, NUDT15, THBS3, LZIC, SF3B4, LOC284023, SLC38A2, PYCR2, LCN10,
AKT2, HJV, DNAJC25-GNG10, MED29, PRR16, IP6K3, RAB13, VPS8, VPS26C, GRHL1, GPT2, ECHDC1, BAX, FOXL2, SNRPB2, RPGRIP1L, PIGB, NFIB, OTOAP1, GTF2H3, LOC100287944, CASP10, XPC, ATF1, APBB3,
WFDC3, MORC2-AS1, SEC13, TICAM2, UGP2, ATP6V1G2, DDX46, SELENOI, MIR451A, VPS9D1, SCCPDH, SNORD35B, PRDX6, ZNF354A, ISX, PSME4, CLPP, GLYR1, HKDC1, ZNHIT6, ALAD, ARMC5, CLCF1, TTC21A, POFUT4,
CSTPP1, ADK, POLR2G, STON2, RALGAPB, SYN1, CIAO1, SYVN1, BCL6, ZNF324B, GPAT3, WWP2, ILDR2, NDUFA10, TSR2, GNPTAB, CCDC25, RPS19, SNORD80, FN1, GNS, E2F4, LOC644656, BAG1, SNRPA1,
RAI1, HOXA7, TM4SF19, ZSCAN30, TATDN2, MNMIP1, MMS19, RPL22L1, PRELID2, ZNF568, GTF2I, CLIP4, RPP25, MOB4, IPO11, RBM6, ZNF689, PTH2, MCOLN1, NTAN1, SH2B3, RASIP1, TMED5, CTIF, CREB3,
PPP1R9B, WDR11, SF3A2, CDK4, EFCAB13, GSTCD, OXLD1, WASHC2C, UBA2, PSMD8, KBTBD8, BATF2, CC2D1A, TENT5B, MRTFB, CDCA2, SNORA78, NAPB, MXD1, SGO1, RPS28, MYG1, TUBA1B, POLR2M, XTBD1,
WDR18, MAIP1, UGDH, DTWD1, NUDT17, SERF2-C15ORF63, TPK1, MCCC2, KDM2A, ZNF30, C11orf58, CLDN16, PLAGL2, C10orf95, PDCD7, EDF1, ZNF451, EIF2S3, SPRING1, EPS8L2, LRRC71, PCBD2, MIR1306, LOC727710, CYP51A1,
ERLEC1, CEBPA, DPY30, PPP4R3A, MIR4472-2, GID8, UBE2I, ZMPSTE24, TNFRSF13C, CSNK1D, CMSS1, SIN3A, MRPS15, RUBCN, SNORD31, GTF2B, EGR2, ACD, AMPD2, H2AC17, RABGEF1, NSUN5, CBFA2T3, FAM114A2, ZNF562,
FUT3, MARVELD3, EPM2AIP1, COX7A2L, NFATC2, HTRA2, XKR4, POC5, ALDH1L2, CAPN11, SRRM3, RABIF, EXT2, MIS18A, FAHD2A, MICU3, FAM162A, LRRC8E, POGLUT3, ABCF3, RBBP5, NOP16, PRDX3, HNRNPH3, HOXD1,
THAP12, CLK2, JAG2, MBOAT7, RAB8B, NFU1, GLO1, CDCA3, API5, DNAAF19, MAP3K13, ATP9B, ALG1, SNRNP25, LSM11, LMNA, CMC2, TM4SF19-DYNLT2B, CACTIN, EME2, MED24, ZNF461, CIART, UMPS, DAB2,
UBE2N, SPG11, C11orf68, TMEM115, TEF, PMEPA1, CDC42BPG, GATAD2A, MYO1E, TMEM108, SLC12A6, SART1, ARHGAP11A, TEAD3, NDUFA3, ZFP14, SLC49A3, NRDE2, CLSPN, ERAP1, TMEM68, COPE, DRC8, ADCY4, ACBD5,
HMBOX1, EFCAB12, PIGW, CRHBP, FLYWCH2, KRT80, TAPT1, RPL8, CCNT2, EPB41, ZBTB35, E2F3, TCIM, EIF5, PTPRC, PGBD2, TMEM179B, CLNS1A, CD109, SFMBT2, C1GALT1, FLAD1, KLHL20, TJP1, MYL6B,
ANKRD36, UCP2, STK4, HYOU1, CCND2, RAB2A, BMI1, NOA1, AAK1, ITPRIP, ABHD15, KLHL24, DSTYK, ARSK, GPX4, FBXO42, SLC25A14, PET117, HMGCL, CIMAP1B, ARL14EP, PNISR, HAUS6, FCRLB, BBS5,
SESN1, PITPNM1, NADK2, SYNGR3, PPFIBP2, GPBP1, SASH1, RAP1B, MTX2, YES1, TOMM6, SHMT2, INAFM1, TOE1, KLF15, ZFYVE26, RPL7L1, MDM4, ZNF449, YARS1, FYCO1, CCDC7, CALM2, RXYLT1, MIR933,
RUNDC3A, TPT1, DERL1, MT1X, MIR3655, PAIP2, PSMG1, CCNJL, CTSB, IFT70A, TM7SF3, TSPYL4, CENPS-CORT, UQCRH, ARL1, ZNF500, USP45, HNRNPUL1, DDX47, GOT2, CCDC85A, DDOST, SMG8, COX11, CLIC2,
NUP35, ZC3H6, MRPL20, RRS1, TMEM231, STAT1, RBM33, MTMR10, RBKS, UFSP1, IVNS1ABP, TRAF3IP2, ARID3B, SLC29A3, C6orf62, BRD3, DNAI7, YPEL5, PRSS8, MEF2D, FBXO5, HADHA, STX4, ETNK2, GTPBP3,
UROS, RSPH6A, LOC284837, EMC2, PINK1, SLC14A2, EDEM2, NFATC3, TBC1D7, APPBP2, GPD1L, NDEL1, PPIL1, SAMD4B, DPP9, SPCS2, NR1H3, PTMA, BOLA1, RNF5P1, LINC00482, MFN1, MIR3158-1, PLEKHA1, CD2AP,
C5orf22, FADS2, PIK3CA, PDCD2L, NPTX1, SGMS2, GTF2A1, WRNIP1, TFPI, FDXACB1, GP1BB, CHMP3, PHF12, C19orf12, SAXO2, EIF4EBP3, CAMLG, MDC1, PTBP3, PROKR1, MCM6, SLC35B1, TINF2, USP27X, TTLL11,
CSNK1E, SNHG8, ASCC1, USP16, GSK3A, TERC, OSTM1, PURA, SHMT1, DPM1, CKS1B, TBC1D20, SLC25A51, CAPZA2, CENATAC, KLF9, PRH1-PRR4, PEX13, TTC28, ZNF726, MYO18B, CHAF1A, C1orf159, GALT, MRPL10,
ZNF212, ATG10, SNORD110, MIB1, ZBTB2, DGCR2, CAPN15, CHMP4B, C1orf115, SPAST, SLC1A5, CREB3L2, LZTR1, RAB42, POLE3, TRAPPC2L, TTC23L, EXD3, ZDHHC12, HNRNPUL2, GABPB1, ATP5MF, AANAT, KTI12, SLX4IP,
TMEM43, SIRT3, LENG9, PITHD1, PBXIP1, FOXJ1, ZNF205, MPHOSPH10, GPR62, MRPL4, DDN, LINC01816, AGTRAP, DENND4B, ANKRD13C, DPP3, FIZ1, MIR18A, SIVA1, TDG, MIR4258, PHF21A, PAN2, SNRNP27, SLC16A5,
EFR3B, TMPRSS11F, LRPAP1, FAM120B, PLEKHM2, POMT2, SCN5A, HNRNPH1, MIR3153, FANK1, TAMM41, DDX28, SNORD42A, S1PR4, SS18L1, WDR91, IRF3, GCC2, AP4E1, METTL3, C14orf93, BRAP, ZNF362, MRPS25, GPATCH11,
ZNF233, MKLN1, TIA1, TMEM50B, TEX10, EIF2S1, LINC00200, C10orf53, RAD23B, SNORA80B, SCLT1, NCBP3, SLC25A44, SIDT2, C11orf24, SLC30A1, SRRM2, HAUS2, HHIPL2, SUPT16H, FAM89B, ZCCHC7, BMPR2, GRAMD1A, COPA,
ANAPC16, TMUB1, LOC285484, PJVK, SELENOK, METAP1D, MVB12A, CASKIN2, SUSD6, TRIM5, SLC36A1, H2AC13, EML4, TRIM24, BEX3, ANKRD16, TMEM160, SAP30BP, MYCBPAP, TCP11, TNFRSF21, TUBA1C, MIR760, TGFBR2, ETF1,
CCNB1, TGOLN2, LIG3, SMC3, HNF1B, ZNF862, GTF2E1, PALS1, SURF6, SLC36A4, CRH, TUBGCP6, VPS13D, RPL35, CMIP, TLCD3A, NUBP2, ENOPH1, ATXN2L, TLCD1, SNAR-A8, TRAF7, PGD, CORO7-PAM16, C22orf23,
MIR4257, TEN1-CDK3, SLC7A5, ZNF83, SARS1, MDP1, OSGEP, SLF2, SPTA1, SLC7A2, INO80C, ALDH2, MIS12, UQCRC2, RANBP2, ZNF805, EIF3F, ELF1, PARP3, ZNF589, THSD1P1, LRRC8B, SDCCAG8, CNEP1R1, CTXN1,
LIMD1, ADM2, SPX, MAP1LC3B2, EIF4G2, TMED7, SLC25A36, C16orf95, ADGRE3, GPS2, C9orf78, HS3ST3A1, BAZ1B, EGLN2, PFKM, MBLAC1, OSCAR, MIR615, DIRAS1, BCAS3, HMOX2, STX6, POLD2, TOP1, SNX30,
ARPC2, CATSPERZ, MAP3K1, MSMO1, SDF4, TRABD2A, GOSR1, DTYMK, GAREM2, WDR5, RNF123, CAD, PRKN, PRMT6, CDIPT, HSD11B1L, TMEM62, CHORDC1, VPS50, SMNDC1, OIP5-AS1, DNAJC19, GDF15, RBMS2, HSD17B12,
NDUFAF6, EXOSC7, CHAC1, PPP2R5B, FBXO11, SLC52A2, PMS1, SFT2D1, VDAC1, VPS18, FAM168A, LRSAM1, TRAF4, MRPL11, GALNT2, MIR148A, AP2M1, RHOQ, HSF2, BLTP3A, TTC17, MAPT, ESRP2, CD63, OMA1,
CDC37, PLEKHJ1, ACAD10, DUSP7, ABHD4, MIR1293, IPO13, KCNJ16, FOS, C1orf216, PKP3, VLDLR, GCHFR, NSRP1, LOC100507346, MRPL34, VPS35, BTAF1, FAM168B, RNF182, HSPA13, TGS1, AMN, CIMAP1C, SPACA9,
KRT7, AP3S2, GPHRA, AMT, YDJC, TRAPPC13, MIR3180-5, METTL25, NCAPG2, TMX3, ELAC2, RPS6KC1, SMPD3, TSLIG1, MAF1, ERBIN, AGER, FBXL15, JOSD2, AGPAT4, MFAP1, APH1A, VPS13A, QRICH1, SNORD59A,
MRPL45P2, RAF1, CPQ, TMEM120A, SNORD50A, AP3D1, CNN2, WNK3, CEP57L1, H4C16, RPL38, CEP44, RMI1, CIAO2A, HNRNPK, OTUD6B, NDUFAB1, SGTB, LSM4, LUC7L, NKAP, DEPDC1, PA2G4, HAVCR1, CCNK,
MIR3190, AMN1, TSC2, ARF5, MIR3928, DDX18, ABCC3, C10orf88, IRF2BP1, STT3A, CDV3, ADGRF2P, BATF3, PEX39, SEC31A, BRD3OS, GMPR2, EIF1AD, DNAJB2, NUF2, INAVA, TAF1C, LETM1, SF3A1, RRP9,
MAD2L1BP, FAM222A, CLOCK, CYP2R1, SNORD35A, INO80D, XRN2, QDPR, MIR3143, MRPL36, FERMT3, CDC34, CDC25B, ZNF414, LCLAT1, GABARAP, ARID1A, HK2, INTS2, TWF2, VPS53, NFKBIB, ABCB6, SCAMP2, POLA1,
BTBD17, TBCE, CISD2, ANGEL2, SNW1, CCT3, FUT2BP, FBXL12, NOL9, TCAP, WDR75, MRFAP1, ZNF460, KLHL10, FLJ37035, NAB2, SNORD48, PMS2, BDP1, COPS7B, BOD1L1, CTNNB1, RABL6, MPC2, LOC100506469,
THRAP3, MEX3A, NRF1, ERBB3, ITGB3BP, SNORD4B, DRAM2, DCAF11, DNAJC8, MAN2C1, KLHL26, SENP3-EIF4A1, TBC1D5, RAB11FIP1, KCTD11, C1orf35, STMN1, ATP6V0D1, NOP14, DDX55, RIT1, NISCH, NEK1, NDUFA7, UCK1,
AS3MT, WDR43, BTF3, GLTP, TSC22D2, EHD2, TNFSF15, DNMT1, AP1G2, TBCB, HIF1A-AS2, HNRNPA2B1, GYPC, B3GALNT2, ADGRG3, DDIT3, CHMP2B, CRTC2, RELB, LOC100506746, TRAPPC10, INTS5, AGO2, MINDY2, NDUFB6,
MRPL37, CYB5D1, SUMO1P1, SNORA71D, RPL29, PCNT, STRIP1, NUDT13, LOC647323, ANKHD1, CFAP68, PNPLA7, KAT8, WNT9A, STK33, SLC71A1, PPP1R12A, MIX23, SLC6A9, ERN1, ZNF579, KIF1A, ADO, PIAS2, RNH1
